Gene set: abnormal pancreatic islet number
Species: Mus musculus (genes given as human orthologs)
Database: Harmonizome dataset MPO Gene-Phenotype Associations
Description: anomaly in the number of the clusters of hormone-producing cells that are scattered throughout the pancreas (Mammalian Phenotype Ontology, MP_0009166)
Link: http://www.informatics.jax.org/searches/Phat.cgi?id=MP:0009166
Set type: phenotype
Association: gene-phenotype associations from phenotyping studies of knockout mice
Measurement: association by various assays depending on phenotype

Genes (21):
BAD, BGLAP, BMAL1, BRD2, CACNA1D, CPE, CTF1, E2F1, GCG, GDF11, ICOS, LEP, NCOA5, PAX2, PDX1, PITPNA, PKD1, SEC23B, SERTAD1, TK1, TLR3
